Organism: Homo sapiens
Source: Orphanet rare diseases and associated genes

Associated genes (1):
- CPE (carboxypeptidase E): disease-causing germline mutation(s), PMID:34383079

Disease: CPE-related Prader-Willi-like syndrome
A rare Prader-Willi-like syndrome characterized by intellectual disability, morbid obesity, hypogonadotrophic hypogonadism, hyperphagia and developmental delay. Endocrine disorders including hypothyroidism and insulin resistance can be observed. Unlike Prader-Willi syndrome, profound muscular hypotonia, feeding difficulties in neonates, short stature and growth hormone deficiency are not observed.
Identifier: ORPHA:633028
Parent terms: is a Prader-Willi-like syndrome
